microRNA: cfa-miR-508a
Species: Canis lupus familiaris
Database: miRDB v6.0
Method: targets predicted by MirTarget, scored from 50 to 100; a score above 80 is most likely real

Predicted targets, score 80 to 90 (30):
- ALCAM (activated leukocyte cell adhesion molecule)
- ATM (ATM serine/threonine kinase)
- BACH2 (BTB domain and CNC homolog 2)
- BPNT2 (3'(2'), 5'-bisphosphate nucleotidase 2)
- CFAP58 (cilia and flagella associated protein 58)
- CPSF2 (cleavage and polyadenylation specific factor 2)
- CTXN3 (cortexin 3)
- DHX29 (DExH-box helicase 29)
- DIPK1B (divergent protein kinase domain 1B)
- FANCG (FA complementation group G)
- FGD4 (FYVE, RhoGEF and PH domain containing 4)
- HYCC2 (hyccin PI4KA lipid kinase complex subunit 2)
- INO80C (INO80 complex subunit C)
- INSM2 (INSM transcriptional repressor 2)
- IREB2 (iron responsive element binding protein 2)
- ITGA1 (integrin subunit alpha 1)
- KLHL26 (kelch like family member 26)
- LOC611716 (sialic acid-binding Ig-like lectin 14)
- LOC611751 (protein FAM122A-like)
- LRGUK (leucine rich repeats and guanylate kinase domain containing)
- LRRC17 (leucine rich repeat containing 17)
- NPTX2 (neuronal pentraxin 2)
- NXT2 (nuclear transport factor 2 like export factor 2)
- PGAM5 (PGAM family member 5, mitochondrial serine/threonine protein phosphatase)
- PITPNB (phosphatidylinositol transfer protein beta)
- RBM8A (RNA binding motif protein 8A)
- SMAD9 (SMAD family member 9)
- TMEM128 (transmembrane protein 128)
- TP53INP1 (tumor protein p53 inducible nuclear protein 1)
- TSLIG3A (tRNA splicing ligase complex subunit 3A)

Predicted targets, score 90 to 100 (15):
TEX47, MARCHF7, MRTFB, CBLB, XRN2, TOP1, TIA1, MLIP, ANKRD49, PLXDC2, ALDH1A3, POLR3D, VPS33A, MSL1, UPF3B

Transcript models since retired from RefSeq, score 80 or more (67):
- XM_005618579
- XM_005625093
- XM_005628742
- XM_005630882
- XM_005633237
- XM_005633297
- XM_005633298
- XM_005633299
- XM_005635429
- XM_005635430
- XM_005635434
- XM_005635435
- XM_005635723
- XM_005636994
- XM_005639439
- XM_005639441
- XM_005640221
- XM_005640222
- XM_005642243
- XM_014107362
- XM_014107363
- XM_014107364
- XM_014107365
- XM_014107950
- XM_014108580
- XM_014109314
- XM_014109369
- XM_014111039
- XM_014111041
- XM_014113192
- XM_014113193
- XM_014114609
- XM_014114610
- XM_014114611
- XM_014115461
- XM_014117448
- XM_014117560
- XM_014117561
- XM_014117562
- XM_014117563
- XM_014117564
- XM_014117566
- XM_014118154
- XM_014118155
- XM_014119164
- XM_014119165
- XM_014120012
- XM_014120013
- XM_014120731
- XM_014120732
- XM_014120733
- XM_014120734
- XM_014120735
- XM_014120736
- XM_014120737
- XM_014120738
- XM_014120739
- XM_014120740
- XM_014120741
- XM_014120742
- XM_014120743
- XM_014120749
- XM_014122435
- XM_014122436
- XM_543131
- XM_851076
- XM_851205
